Organism: Homo sapiens
Source: Harmonizome dataset Pathway Commons Protein-Protein Interactions
Set type: interacting protein
Association: protein-protein associations from low-throughput or high-throughput protein-protein interaction data
Measurement: association by data aggregation

Genes (483):
CDC42BPB, ATM, SGK3, EIF2B5, PPP1R7, RIMS1, RAB6A, TSPOAP1, USP8, EXOC4, NAPG, MAPK3, ARHGAP35, BLOC1S6, SEPTIN14, MEGF10, PRKCD, DST, VPS35, URGCP, RABEP1, MARK2, UBE2D4, RRAS2, CHMP1A,
CDIPT, ATP6V1E1, VPS33A, EXOC1, STX5, KLC1, EPB41L2, RACK1, SYNJ2BP, SEL1L, ACAP2, COPZ1, FRMPD3, PDCD4, STAT1, GOSR1, VAMP7, GNAS, RAB3GAP1, BAZ1A, ATP6V1C2, ARF1, SKP1, HCFC1, AKT1S1,
ZWILCH, GOLPH3, ATP6V0C, ANXA11, EXOC7, ANXA1, SEPTIN9, EIF2B2, BCAP29, TAP2, VPS33B, SNX1, ATP6V0D1, SEPTIN10, RSU1, LIN7C, DIAPH1, PIK3C2B, CHMP2A, ERGIC1, COPB2, CAB39, MYO7B, RPS6KA5, SWAP70,
STX4, ANKRD11, DYNC1H1, EHD1, NIBAN2, GRIPAP1, PRKAB1, SCP2, RASL11A, SCAMP3, SCFD2, IQGAP2, SFT2D3, UBE2U, MAPRE1, ANXA3, ANXA5, MYH9, DRD2, VTI1A, PLIN3, UNC93B1, IQGAP1, TFRC, DGKK,
VPS16, CPNE3, IPCEF1, PLEKHA2, VAC14, RALA, AHNAK, RANBP17, MAPKAPK3, ARHGEF10L, MAP2K4, KIF2A, RACGAP1, LMO7, PTK2, RHEB, LAMP1, RHOA, SMC3, CSNK2A2, USH1C, EHD4, SCARB2, PLA2G4A, ACTN4,
KIFC1, MCM2, STAG1, NCAPG, SEC31A, RAB10, BCCIP, EPS8L2, VAV2, CPNE1, WASHC2A, XPOT, ILKAP, SMC4, CHP1, GDI2, MYOF, PLS1, DOCK1, DOCK6, BCAP31, VPS37B, GRB2, COPG1, VAMP8,
TBC1D4, UBE2E1, STX18, SCAMP2, GPRC5A, TNFAIP8, FGD4, MVP, UBE2D3, TOM1, PPP1CB, MAPK1, PTP4A1, FLOT1, ASB12, ATP6V1H, OSBPL10, ANXA7, PPP1R9B, HGS, GIGYF2, GNAI1, GOSR2, RAB5C, SLC30A9,
NSMCE3, CTNND1, COMMD3, SNAP23, HLA-C, PRKAR2A, CTNNB1, PPP4R3A, BET1, RIF1, TAP1, CCDC50, VPS18, DOCK5, RAB21, CHD3, PRAF2, HOOK1, VPS36, VPS4A, TRAPPC4, SPECC1L, VAMP3, GAA, DGKQ,
GOPC, STEAP3, RAP1GDS1, RAP1A, PIK3R1, PIN1, SEPTIN2, SLC25A33, PITPNB, VIPAS39, MAPK14, EIF2B3, BLOC1S5, PPP2CA, SCFD1, SNF8, ADRM1, ERLIN1, RINT1, RAN, PLEKHA5, GBF1, ASAH1, EIF2D, RMND1,
PITPNA, ANXA6, RABAC1, COPE, ANXA4, CDK5, JAK1, ATG5, ZFYVE1, EXOC2, KLC2, KIF20B, UBE2W, HSPA1B, ABR, MAPK8, ADAM10, COPB1, FLNB, EIF2B1, RAB9A, ATP6V1B2, STARD10, LGMN, SNX3,
STXBP2, STARD5, CALR, ARCN1, SYK, TPX2, RAB18, PHB1, ATP6V1A, RAB1A, ARL8A, CNPY3, ZW10, MOSPD2, SACM1L, TRRAP, EPS8, SNPH, KIF1A, LRP10, ERLIN2, SCAMP1, PRKDC, NUDC, PLEC,
OSBP, SDF4, AP3D1, SEPTIN8, RAB23, RAB17, RAPGEF4, STAT3, ASPSCR1, CISD2, RABL6, SEC61B, TJP2, ASB6, PLEKHG3, RBX1, SEC61A1, MAP2K3, WASF2, TP53BP2, RAB5B, GLYR1, PTPN1, TM9SF1, GNAI2,
USP9X, PHB2, DMD, KIF4A, BAZ1B, SMAD2, VASP, UHRF1, GNAI3, DYNC1I2, TMED10, NSF, GNB1, SIGMAR1, CDC5L, SEC23A, ARAP1, DUSP3, COG3, AP2A1, PPM1A, ARF4, RAB2A, RALB, TJP1,
VPS26A, DYNC1LI2, GSK3B, SAR1A, SNX13, AP1M2, CHD4, MAD2L1, DCTN3, RAB43, WASL, CNN2, CKAP5, RAB14, SEPTIN11, TEC, NRBP1, VAPB, RAC1, EPHA2, AGK, EXOC6, VPS25, PRKAG1, SNX14,
TLN1, CHMP5, SPTBN1, LGR5, TXLNA, ATG7, CDC42, PKN2, ELMO3, DNMBP, ANXA2, STX3, MAPK8IP3, STX17, CCND1, SNX4, RAB8A, NUP50, SMC1A, VPS51, BDNF, PPP1CA, ECSIT, UBE2D2, TRIM24,
EXOC8, RANGAP1, ERGIC3, SNX2, CASK, PLEKHF2, CLTA, CDK4, RAB5A, RSF1, ARL6IP1, PGAM5, SNX12, SHB, PDS5A, ZFPL1, VPS4B, MTOR, KIF5B, SMC2, AP1G1, SEC22B, STAM, UBE2N, COG4,
UBE2E3, CLTC, ATP6V1D, XPO4, UBE2D1, RTN3, MAPK7, EPS8L3, SYNE2, RAB19, CACYBP, STAMBPL1, LRCH4, CSNK1A1, XPO7, ARL2, CFL1, SEPTIN7, USE1, PSEN1, ANXA9, AIDA, ZWINT, NRAS, CDK1,
TAGLN2, PDCD6, TRAPPC3, PLEKHH1, PDS5B, BIN1, RHOT1, EXOC5, ACOT11, AP2B1, VTA1, EXOC3, UCHL3, CENPV, RAB7A, STXBP3, STOML2, RAB35, VPS28, RABL3, IQGAP3, RAB33B, RHOT2, KLC4, ARHGAP8,
ARL1, DIDO1, PLEK2, ATP6V1G1, IST1, STX16, VPS29, VAPA, TLN2, SMAD4, EIF2B4, FNBP1L, PLEKHA7, PLA2G4B, ULK3, PDCD6IP, ATP6V1C1, STX12, DNM2, TRIM28, HTT, SNX5, PPP5C, CANX, GOLIM4,
RAP2B, CHMP1B, GNA11, TXLNG, RAB11B, DCTN2, RANBP1, RAB13

Gene set: CADPS2
Ca++-dependent secretion activator 2. This gene encodes a member of the calcium-dependent activator of secretion (CAPS) protein family, which are calcium binding proteins that regulate the exocytosis of synaptic and dense-core vesicles in neurons and neuroendocrine cells. Mutations in this gene may contribute to autism susceptibility. Multiple transcript variants encoding different isoforms have been found for this gene. [provided by RefSeq, Nov 2009] (NCBI Entrez Gene Database, 93664)
Link: http://www.ncbi.nlm.nih.gov/gene/93664
